Disease: Foot Ulcer
Species: Homo sapiens
Database: DisGeNET, all sources
UMLS: C0085119
Class: Disease or Syndrome

Score below 0.1, mostly text-mined (25):
- RAB7A (RAB7A, member RAS oncogene family)
- ALB (albumin)
- ATF3 (activating transcription factor 3)
- CALCA (calcitonin related polypeptide alpha)
- COL1A1 (collagen type I alpha 1 chain)
- CRP (C-reactive protein)
- DRD2 (dopamine receptor D2)
- DRD3 (dopamine receptor D3)
- F3 (coagulation factor III, tissue factor)
- HIF1A (hypoxia inducible factor 1 subunit alpha)
- HSPA1B (heat shock protein family A (Hsp70) member 1B)
- NOS3 (nitric oxide synthase 3)
- OPRM1 (opioid receptor mu 1)
- SHBG (sex hormone binding globulin)
- TGFB1 (transforming growth factor beta 1)
- TGFB2 (transforming growth factor beta 2)
- TGFB3 (transforming growth factor beta 3)
- TGFBR1 (transforming growth factor beta receptor 1)
- TGFBR2 (transforming growth factor beta receptor 2)
- TNF (tumor necrosis factor)
- SELENBP1 (selenium binding protein 1)
- NTN1 (netrin 1)
- NOS1AP (nitric oxide synthase 1 adaptor protein)
- CCHCR1 (coiled-coil alpha-helical rod protein 1)
- MIR217 (microRNA 217)
